Gene set: COR-L311
Species: Homo sapiens
Database: Harmonizome dataset Sanger Dependency Map Cancer Cell Line Proteomics
Description: cell line derived from Small Cell Lung Carcinoma Tumour (Cell Model Passports, SIDM00509)
Link: https://cellmodelpassports.sanger.ac.uk/passports/SIDM00509
Set type: cell line
Association: gene-cell line associations by differential expression of genes across cell lines
Measurement: protein expression by mass spectrometry

Higher abundance (99):
SNRPD2, RNPS1, NARS2, BANF1, IFT88, SF3A2, EWSR1, PPIP5K2, CPSF7, IGSF3, C2CD2L, PFDN4, MDH2, FDFT1, ACADSB, HNRNPUL2, POU3F4, USP48, HNRNPU, MDC1, RTN4IP1, PRPF6, DPYSL3, FDX1, TUBB2B,
MRGBP, SLC6A16, CIRBP, ADNP, DIDO1, RALY, SRRT, LYPLA1, RAE1, ELAVL1, RDX, RBM39, DDX10, DLAT, CHMP2A, PITRM1, CCAR2, CDC5L, CELF1, RNF5, HNRNPA2B1, ERH, SNRNP200, CBX3, PDHX,
XYLT1, RBM38, PAF1, HMGN2, RNMT, SRSF1, ALOX15B, CNP, ZMYM2, DECR2, RPS6KB1, MACROD1, QRSL1, BCAS2, RBM17, KDM1A, HNRNPL, PTBP2, B3GAT3, CHD4, MYT1, CBX8, API5, SMARCD1, LOC105377500,
SMARCB1, TFCP2, POU2F3, CBX5, PSD2, SMC3, DDX23, ACAT1, TKFC, BKGD, SRSF3, TARDBP, PDS5B, EFTUD2, HTATSF1, NDFIP1, BCLAF1, PRPF19, DCLK1, SART1, SMARCA5, ALKBH5, SNRPD1, AASDHPPT

Lower abundance (96):
ABCC5 AFF2 AK6 ANXA5 ARMCX4 ARPC5L B4GALT1 BHMT BRK1 C2CD2 C5orf15 CABP7 CCDC117 CCDC7 CCDC88A CCNY CFL2 CIB1 CLP1 CMTM6 COLGALT2 CUEDC2 DCAF8 DCTD DDX20
DEDD2 DHRS4 DSCC1 EHHADH EMC3 ERGIC3 ETFA FAM117B FHOD1 FLVCR1 GALNT7 GCFC2 GMIP HEBP1 ILK IQGAP1 IQGAP3 ITPKB JUNB KIAA1217 KRT84 LINC00919 LOC105371242 LOC105376171 LRCH1
LRP8 MAN1B1 METTL3 MICALL1 MIR3910-2 MRPS24 MYH11 MZT2A NCK1 NDUFB2 NFKBIB NFRKB NMI NPTX1 NQO2 NUB1 PAX5 PAX8 PCYT1A PDK3 PDLIM7 PEX5 PHACTR4 PKN2 RAB24
ROR1 RPAP1 RYR1 SCAMP2 SEZ6 SLC5A6 STT3B STXBP3 TICRR TIMP2 TMEM109 TMF1 TONSL TRIM26 TRIP11 TUBA1C XRCC4 YBX3 ZC3H7A ZC3HAV1 ZNF384
